# 2-AMINO-5-NITROPHENOL

Organism: Homo sapiens
Source: DSigDB
Evidence: PubChem bioassay activity

Targets (4):
- AHR (aryl hydrocarbon receptor): Potency 8.6349 uM; AhR Potency (uM) 23.8168 uM
- NFE2L2 (NFE2 like bZIP transcription factor 2): Ratio Potency (uM) 9.10029 uM; Potency 13.3332 uM; Potency 15.3553 uM
- PPARG (peroxisome proliferator activated receptor gamma)
- TDP1 (tyrosyl-DNA phosphodiesterase 1): Potency 21.6899 uM; Potency 24.3365 uM
